Organism: Homo sapiens
Source: Probes & Drugs

Targets (16):
- GABRE (gamma-aminobutyric acid type A receptor subunit epsilon): biochemical pActivity 6.89
- GABRB2 (gamma-aminobutyric acid type A receptor subunit beta2): biochemical pActivity 6.89
- GABRD (gamma-aminobutyric acid type A receptor subunit delta): biochemical pActivity 6.89
- GABRA3 (gamma-aminobutyric acid type A receptor subunit alpha3): biochemical pActivity 6.89
- GABRG2 (gamma-aminobutyric acid type A receptor subunit gamma2): biochemical pActivity 6.89
- GABRA6 (gamma-aminobutyric acid type A receptor subunit alpha6): biochemical pActivity 6.89
- GABRG3 (gamma-aminobutyric acid type A receptor subunit gamma3): biochemical pActivity 6.89
- GABRA2 (gamma-aminobutyric acid type A receptor subunit alpha2): biochemical pActivity 6.89
- GABRB1 (gamma-aminobutyric acid type A receptor subunit beta1): biochemical pActivity 6.89
- GABRA1 (gamma-aminobutyric acid type A receptor subunit alpha1): biochemical pActivity 6.89
- GABRP (gamma-aminobutyric acid type A receptor subunit pi): biochemical pActivity 6.89
- GABRA5 (gamma-aminobutyric acid type A receptor subunit alpha5): biochemical pActivity 6.89
- GABRA4 (gamma-aminobutyric acid type A receptor subunit alpha4): biochemical pActivity 6.89
- GABRQ (gamma-aminobutyric acid type A receptor subunit theta): biochemical pActivity 6.89
- GABRB3 (gamma-aminobutyric acid type A receptor subunit beta3): biochemical pActivity 6.89
- GABRG1 (gamma-aminobutyric acid type A receptor subunit gamma1): biochemical pActivity 6.89

Compound: PD182975
